Organism: Homo sapiens
Source: Harmonizome dataset GO Biological Process Annotations 2023
Set type: biological process
Association: gene-biological process associations from curated gene annotations
Measurement: association by literature curation

Genes (7):
- GRM5 (glutamate metabotropic receptor 5)
- LOC100533814
- GOPC (golgi associated PDZ and coiled-coil motif containing)
- TCAF2 (TRPM8 channel associated factor 2)
- TCAF1 (TRPM8 channel associated factor 1)
- ABCB1 (ATP binding cassette subfamily B member 1)
- PRNP (prion protein (Kanno blood group))

Gene set: regulation of anion channel activity
Any process that modulates the frequency, rate or extent of anion channel activity. (Gene Ontology, GO_0010359)
Link: http://amigo.geneontology.org/amigo/term/GO_0010359
